Organism: Homo sapiens
Source: MSigDB 2026.2.Hs, Human Phenotype Ontology

Members (64):
ABCD1, ANO10, ATM, ATP6AP2, ATP6V0A2, ATXN1, CA8, CACNA1A, CHD8, CMPK2, CTSH, CWF19L1, DARS2, DNAJC6, DPP9, EZH2, FASTKD2, GALC, GLB1, GRIN2A, HCRT, HLA-DQB1, HLA-DRB1, ITPR1, JAM2,
KCNA1, KCND3, KCNQ2, LINGO1, MAB21L1, MAPT, MOG, MT-TK, MYORG, NAA60, NEU1, P2RY11, PAN2, PDE8B, PDGFB, PDGFRB, PIDD1, PODXL, POLG, PRNP, RAB3A, RRP12, SCN2A, SETD2, SLC1A3,
SLC20A2, SLC2A1, SPART, SPG7, SPTBN2, SUPT16H, SYNJ1, TBC1D2B, TNFSF4, TRANK1, VPS13A, VPS13C, XPR1, ZNF365

Gene list: HP_SLURRED_SPEECH
Slurred speech. Abnormal coordination of muscles involved in speech. [https://orcid.org/0000-0002-9102-5232]
Exact source: HP:0001350
